Propithecus tattersalli: curated Gene Ontology annotations
Source: UniProt-GOA
Evidence codes: ISS sequence or structural similarity

mitochondrial inner membrane (cellular component, GO:0005743)
- MT-CYB (Cytochrome b): located in, ISS
- MT-CO2 (Cytochrome c oxidase subunit 2): located in, ISS
- MT-ND4L (NADH-ubiquinone oxidoreductase chain 4L): located in, ISS

respiratory chain complex I (cellular component, GO:0045271)
- MT-ND4L: part of, ISS

respiratory chain complex IV (cellular component, GO:0045277)
- MT-CO2: part of, ISS

NADH dehydrogenase (ubiquinone) activity (molecular function, GO:0008137)
- MT-ND4L: enables, ISS

cytochrome-c oxidase activity (molecular function, GO:0004129)
- MT-CO2: enables, ISS; contributes to, ISS
